Organism: Arabidopsis thaliana
Source: Gene Ontology annotations
Aspect: biological process
Evidence codes: IBA biological aspect of ancestor; IDA direct assay; IEA electronic annotation; ISS sequence or structural similarity

Genes annotated directly (2):
- NRS/ER (nucleotide-rhamnose synthase/epimerase-reductase): acts upstream of or within, IDA PMID:15020741 | involved in, IBA; IEA
- AUD1 (NAD(P)-binding Rossmann-fold superfamily protein): acts upstream of or within, ISS PMID:11554483

GO term: dTDP-rhamnose biosynthetic process
The chemical reactions and pathways resulting in the formation of dTDP-rhamnose, a substance composed of rhamnose in glycosidic linkage with deoxyribosylthymine diphosphate.
Identifier: GO:0019305
Synonyms: dTDP-rhamnose anabolism; dTDP-rhamnose biosynthesis; dTDP-rhamnose formation; dTDP-rhamnose synthesis
Parent terms: is a nucleotide-sugar biosynthetic process
